Organism: Danio rerio
Source: FishEnrichr library GO Biological Process GeneRIF Predicted zscore
Set type: genes predicted for the term from their co-expression with genes already linked to it

Genes (94):
- ackr3b (atypical chemokine receptor 3b)
- ajuba (ajuba LIM protein)
- alcamb (activated leukocyte cell adhesion molecule b)
- amotl2a (angiomotin like 2a)
- arf1 (ARF GTPase 1)
- bmp2b (bone morphogenetic protein 2b)
- boc (BOC cell adhesion associated, oncogene regulated)
- cad (carbamoyl-phosphate synthetase 2, aspartate transcarbamylase, and dihydroorotase)
- cdx4 (caudal type homeobox 4)
- cemip2 (cell migration inducing hyaluronidase 2)
- cers2b (ceramide synthase 2b)
- col18a1a (collagen type XVIII alpha 1 chain a)
- crabp2b (cellular retinoic acid binding protein 2, b)
- creb3l2 (cAMP responsive element binding protein 3 like 2)
- csad (cysteine sulfinic acid decarboxylase)
- ctnna1 (catenin alpha 1)
- cyp26a1 (cytochrome P450 family 26 subfamily A member 1)
- cyp26b1 (cytochrome P450 family 26 subfamily B member 1)
- cyp2aa9 (cytochrome P450, family 2, subfamily AA, polypeptide 9)
- dld (deltaD)
- dlx3b (distal-less homeobox 3b)
- efemp2a (EGF-like fibulin extracellular matrix protein 2a)
- efnb2b (ephrin B2b)
- ephb4b (eph receptor B4b)
- erbb2 (erb-b2 receptor tyrosine kinase 2)
- etv4 (ETS variant transcription factor 4)
- fbl (fibrillarin rRNA 2'-O-methyltransferase)
- fbn3 (fibrillin 3)
- fgf3 (fibroblast growth factor 3)
- fgf8a (fibroblast growth factor 8a)
- fgfr1a (fibroblast growth factor receptor 1a)
- foxc1a (forkhead box C1a)
- frem1b (Fras1 related extracellular matrix 1b)
- fzd2 (frizzled class receptor 2)
- fzd7a (frizzled class receptor 7a)
- gli1 (GLI family zinc finger 1)
- gli2a (GLI family zinc finger 2a)
- gli2b (GLI family zinc finger 2b)
- gpc4 (glypican 4)
- greb1 (growth regulating estrogen receptor binding 1)
- grhl1 (grainyhead like transcription factor 1)
- gspt1l (G1 to S phase transition 1, like)
- heatr1 (HEAT repeat containing 1)
- her1 (hairy-related 1)
- hes3 (hes family bHLH transcription factor 3)
- hmcn2 (hemicentin 2)
- hoxb1a (homeobox B1a)
- hoxc9a (homeobox C9a)
- igf2bp1 (insulin like growth factor 2 mRNA binding protein 1)
- inppl1a (inositol polyphosphate phosphatase like 1a)
- ism1 (isthmin 1)
- jupa (junction plakoglobin a)
- krt8 (keratin 8)
- lama1 (laminin subunit alpha 1)
- lamb1a (laminin subunit beta 1a)
- lft1 (lefty1)
- meox1 (mesenchyme homeobox 1)
- msgn1 (mesogenin 1)
- myf5 (myogenic factor 5)
- net1 (neuroepithelial cell transforming 1)
- nkx2.7 (NK2 transcription factor related 7)
- nog1 (noggin 1)
- nom1 (nucleolar protein with MIF4G domain 1)
- notch3 (notch receptor 3)
- nucleolin (nucleolin multifunctional protein)
- otx2a (orthodenticle homeobox 2a)
- panx1a (pannexin 1a)
- pard6gb (par-6 family cell polarity regulator gamma b)
- pes1 (pescadillo ribosomal biogenesis factor 1)
- plod1a (procollagen-lysine, 2-oxoglutarate 5-dioxygenase 1a)
- prickle1a (prickle homolog 1a)
- prpf8 (pre-mRNA processing factor 8)
- ror2 (receptor tyrosine kinase-like orphan receptor 2)
- sae1 (SUMO1 activating enzyme subunit 1)
- sec31a (SEC31 homolog A, COPII coat complex component)
- selenon (selenoprotein N)
- serpinh1b (serpin peptidase inhibitor, clade H (heat shock protein 47), member 1b)
- sfrp1a (secreted frizzled-related protein 1a)
- sfrp5 (secreted frizzled-related protein 5)
- slc16a1b (solute carrier family 16 member 1b)
- smarca4a (SWI/SNF related BAF chromatin remodeling complex subunit ATPase 4a)
- smo (smoothened, frizzled class receptor)
- sulf1 (sulfatase 1)
- tfap2c (transcription factor AP-2 gamma (activating enhancer binding protein 2 gamma))
- tp63 (tumor protein p63)
- utp25 (UTP25 small subunit processor component)
- vangl2 (VANGL planar cell polarity protein 2)
- vclb (vinculin b)
- wls (Wnt ligand secretion mediator)
- wnt2 (wingless-type MMTV integration site family member 2)
- wnt3a (wingless-type MMTV integration site family, member 3A)
- wnt5b (wingless-type MMTV integration site family, member 5b)
- yap1 (Yes1 associated transcriptional regulator)
- ybx1 (Y box binding protein 1)

Gene list: canonical Wnt signaling pathway (GO:0060070)
